Organism: Xenopus laevis
Source: Alliance of Genome Resources disease annotations
Evidence codes: IEA electronic annotation

Associated genes (1):
- rnaset2.L (ribonuclease T2 L homeolog): implicated via orthology, IEA based on RNASET2 (Hsa)

Disease: RNASET2-deficient cystic leukoencephalopathy
A leukodystrophy that is characterized by non-progressive leukoencephalopathy, bilateral cysts in the anterior part of the temporal lobe, cerebral white matter anomalies and severe psychomotor impairment.
Identifier: DOID:0081007
Synonyms: Cystic Leukoencephalopathy; Cystic Leukoencephalopathy without Megalencephaly; infantile-onset RNASET2 deficient cystic leukoencephalopathy; LEUKOENCEPHALOPATHY, CYSTIC, WITHOUT MEGALENCEPHALY; RNASET2-RELATED CONDITION
Parent terms: is a autosomal recessive disease; is a leukodystrophy; is a Leukoencephalopathies; is a Cysts
